Organism: Mus musculus
Source: Gene Ontology annotations
Aspect: molecular function
Evidence codes: IBA biological aspect of ancestor; IEA electronic annotation; ISO sequence orthology; ISS sequence or structural similarity

Genes annotated directly (3):
- Ikbkg (inhibitor of kappaB kinase gamma): enables, ISS; IEA; ISO
- Map3k7 (mitogen-activated protein kinase kinase kinase 7): enables, IEA; ISO
- Rnf31 (ring finger protein 31): enables, IBA

GO term: linear polyubiquitin binding
Binding to a linear polymer of ubiquitin. Linear ubiquitin polymers are formed by linking the amino-terminal methionine (M1) of one ubiquitin molecule to the carboxy-terminal glycine (G76) of the next.
Identifier: GO:1990450
Synonyms: M1-linked ubiquitin chain binding
Parent terms: is a ubiquitin binding
